# ZNF653 (zinc finger protein 653)

Organism: Homo sapiens
Source: ChEA3, Enrichr query co-occurrence library
Content: the 300 genes that most often appear with the factor in gene lists submitted for enrichment analysis

Co-occurring genes (298):
HOOK2, BHLHE40, EGR1, PDPK1, NCOA3, PRKCSH, PKN1, GNPDA1, GDF15, FEM1C, JUNB, SSBP4, ELOF1, NDUFS7, ABCB1, MED16, LRIG1, PIGQ, MBD3, MRPL41, NFIX, PGAP3, ECSIT, HOOK1, HSPB1,
DDOST, RNF126, DNPEP, ATG4D, HHAT, FKBP8, SLC2A1, AGRN, SREBF1, FASN, REXO1, MKNK2, ZNF598, ZNF358, TSSC4, RAB40C, KDM4B, SH3GL1, FOS, DPP7, MRTFA, WDR18, TRAF3, NAPSA, DDIT4,
CIC, SPHK2, ARMC5, JUND, PRDX2, CSTB, E4F1, MAP1S, GADD45B, PNPLA6, SLC7A5, PXDN, RFX1, PITRM1, ZC3H3, ZNF414, UBXN6, HES4, EHD1, TPRN, IRF2BP1, RASSF7, CTXN1, CIAO3, E2F2,
QTRT1, TRMT61A, SIPA1, ITM2C, NCLN, COLEC11, MIB2, DNAJB2, NFIC, SPSB3, ZNF628, ZFPM1, BSG, DOHH, WDR90, ZNF787, ID1, GRAMD1A, IRF7, MAP2K2, JUN, RAP1GAP, KMT5C, ZBTB45, MCOLN1,
TMEM259, ISYNA1, FBXW5, FAM110A, MRPS12, RAVER1, SIRT6, GADD45G, ARID3A, OSBP2, GUK1, POLRMT, ATAD3A, PFKFB3, MLF2, FIZ1, ETF1, CARM1, SLC16A3, FBF1, PNPLA2, XAB2, SPATA2L, EPOR, HYAL1,
UBALD1, MFSD12, PRNP, BCAR1, TYK2, GPR137, CEBPB, SERTAD1, ALDOA, H2AX, DOT1L, TIGD5, MAPK8IP3, FAAP100, PIM3, NOTCH1, ID3, MZF1, KHSRP, ATP5F1D, WIZ, WDR24, NR5A1, KMT2B, YJU2B,
IER2, KEAP1, AKAP8L, NEURL1, NPDC1, EPN1, IRS2, PKM, LDLR, MELTF, H1-10, PIK3R2, STK11, DUSP12, RAB43, TCEA2, ISG15, LTBP4, MRPL4, CDKN1A, FZD9, FSCN1, RABAC1, COPE, RNASE12,
HEXD, TBL3, RHOT2, CCL13, INTS1, TRABD, LRFN4, POLR1G, PWWP2B, ARHGEF18, KLF2, PPAN, CSNK1G2, ASPSCR1, CCDC85B, CDC42EP2, ZNF213, KDM6B, SNAPC4, CACNA1A, ZBTB17, ENO2, CEP131, TEDC1, FANCA,
ADM, ABHD8, CITED2, GPX4, PIAS4, PLEC, PPP1R16A, MLST8, MAP3K11, CIRBP, FZR1, SCAND1, S100A9, DAPK3, ZNF579, ABHD17A, SLC75A1, TOMM40, PFKL, EEF2, GAA, PRR7, CHD6, HECA, CCDC106,
IFITM3, NR2F6, GIPC1, PIN1, MCRIP2, MXI1, NCOR2, HES6, ADRM1, TRIM28, FOSB, SAP30, SMARCA4, AURKB, CELSR1, HAGHL, JMJD8, ZNF524, NR4A1, INF2, DDR2, GPC1, B3GALT6, DCAF15, ZBTB7A,
ARHGAP45, PDLIM7, RPUSD1, ZNF689, THEM6, ISG20, MAP3K6, TMED1, MIDN, SCRIB, TNK2, DUS3L, RELA, FBXL15, TIMM13, GMEB2, OGFR, SIGIRR, APBA3, ZMIZ2, JUP, LRRC45, MPND, SLC66A2, MACROD1,
TM7SF2, ZNF668, BTBD2, PPP1R15A, SERPINB8, LRCH4, TMEM160, B9D2, LRP3, ATF5, SLC25A22, CSRNP1, TRIM11, HPCAL1, PFKP, SLC33A2, BRD2, KLC2, PUS1, TINAGL1, TPRA1, ZNF428, GC
